# Leukocytes, Brain

Organism: Mus musculus
Source: singleCellBase
Tissue: Brain

Markers, PMID 30827680 (1):
Ptprc

Papers: Quiescence Modulates Stem Cell Maintenance and Regenerative Capacity in the Aging Brain
